GO term: regulation of animal organ formation
Species: Bos taurus
Database: Gene Ontology annotations
Description: Any process that modulates the rate, frequency or extent of animal organ formation. Organ formation is the process pertaining to the initial formation of an organ from unspecified parts. The process begins with the specific processes that contribute to the appearance of the discrete structure, such as inductive events, and ends when the structural rudiment of the organ is recognizable, such as a condensation of mesenchymal cells into the organ rudiment.
Identifier: GO:0003156
Parent terms: is a regulation of animal organ morphogenesis
Regulates: regulates animal organ formation
Child terms with annotated genes: organ induction (4); regulation of prostatic bud formation (1)
Aspect: biological process
Evidence codes: IEA electronic annotation; ISS sequence or structural similarity

Genes annotated directly (1):
- CITED2 (Cbp/p300 interacting transactivator with Glu/Asp rich carboxy-terminal domain 2): involved in, ISS; IEA

Further genes annotated to more specific terms (5):
- BMP4 (bone morphogenetic protein 4)
- SULF1 (sulfatase 1)
- GATA5 (GATA binding protein 5)
- MESP1 (mesoderm posterior bHLH transcription factor 1)
- ROBO2 (roundabout guidance receptor 2)
